ossification
Bos taurus, Gene Ontology annotations

The formation of bone or of a bony substance, or the conversion of fibrous tissue or of cartilage into bone or a bony substance.

Identifier: GO:0001503
Synonyms: bone biosynthesis; bone formation; osteogenesis
Parent terms: is a multicellular organismal process
Child terms with annotated genes: osteoblast differentiation (41); bone mineralization (22); replacement ossification (8); ossification involved in bone maturation (9); ossification involved in bone remodeling (1)
Aspect: biological process
Evidence codes: IBA biological aspect of ancestor; IEA electronic annotation; ISS sequence or structural similarity

Genes annotated directly (5):
- ATP6V1B1 (ATPase H+ transporting V1 subunit B1): involved in, ISS PMID:14585495
- CLEC3A (C-type lectin domain family 3 member A): involved in, IBA
- CLEC3B (C-type lectin domain family 3 member B): involved in, IBA
- EIF2AK3 (eukaryotic translation initiation factor 2 alpha kinase 3): involved in, ISS; IEA
- SOST (sclerostin): involved in, IBA

Genes annotated directly: involved in, IEA (17):
- ADAMTS12 (ADAM metallopeptidase with thrombospondin type 1 motif 12)
- ATP6V0A4 (ATPase H+ transporting V0 subunit a4)
- COL2A1 (collagen type II alpha 1 chain)
- DHX36 (DEAH-box helicase 36)
- DMP1 (dentin matrix acidic phosphoprotein 1)
- EXT1 (exostosin glycosyltransferase 1)
- EXT2 (exostosin glycosyltransferase 2)
- FGFR3 (fibroblast growth factor receptor 3)
- FZD9 (frizzled class receptor 9)
- GDF2 (growth differentiation factor 2)
- IBSP (integrin binding sialoprotein)
- MESD (mesoderm development LRP chaperone)
- P31098
- PAM16 (presequence translocase associated motor 16)
- SMAD1 (SMAD family member 1)
- SPP1 (secreted phosphoprotein 1)
- TMEM119 (transmembrane protein 119)

Genes annotated directly: involved in, ISS (4):
- CASR (calcium sensing receptor)
- TMCO1 (transmembrane and coiled-coil domains 1)
- GPLD1 (glycosylphosphatidylinositol specific phospholipase D1)
- ALOX15 (arachidonate 15-lipoxygenase)

Further genes annotated to more specific terms (64):
A0AAA9SKG6, A0AAF6ZDH4, ACHE, AKT1, ALPL, AMELX, ANKH, ASPN, ATF4, BGLAP, BMP3, BMP4, BMP7, BMPR1B, BMPR2, CCDC154, CCL3, CCN2, CCN4, CER1, COL13A1, COL1A1, CYP27B1, EBP, FBXL15,
FIGNL1, FOXC1, GDF10, GLIS1, IFITM5, IGF1, IGFBP2, IGFBP3, IGFBP5, INPPL1, LEF1, LGR4, LIMD1, MAPK11, MEF2C, MMP13, MSX2, MYOC, NOG, PANX3, PHOSPHO1, PLXNB1, PRICKLE1, PTH, PTHLH,
PTN, PTPRB, RHOA, RUNX2, RYR1, SBDS, SCX, SEMA4D, SIRT7, SMAD3, SMAD5, SNAI1, SNAI2, SP7
